Organism: Bos taurus
Source: Gene Ontology annotations
Aspect: biological process
Evidence codes: IBA biological aspect of ancestor; IEA electronic annotation; ISS sequence or structural similarity

Genes annotated directly (4):
- SMIM45 (small integral membrane protein 45): involved in, IEA
- B4GALT6 (beta-1,4-galactosyltransferase 6): involved in, IEA
- SRRM4 (serine/arginine repetitive matrix 4): involved in, IBA
- ACTL6B (actin like 6B): involved in, ISS; IEA

Further genes annotated to more specific terms (14):
- ADGRB3 (adhesion G protein-coupled receptor B3)
- ANKS1A (ankyrin repeat and sterile alpha motif domain containing 1A)
- C3 (complement C3)
- CNTN2 (contactin 2)
- DLG2 (discs large MAGUK scaffold protein 2)
- EDNRA (endothelin receptor type A)
- EPHA8 (EPH receptor A8)
- LRRC7 (leucine rich repeat containing 7)
- MYOC (myocilin)
- NRCAM (neuronal cell adhesion molecule)
- RND1 (Rho family GTPase 1)
- SCARF1 (scavenger receptor class F member 1)
- SCLT1 (sodium channel and clathrin linker 1)
- SPTBN4 (spectrin beta, non-erythrocytic 4)

GO term: neuron maturation
A developmental process, independent of morphogenetic (shape) change, that is required for a neuron to attain its fully functional state.
Identifier: GO:0042551
Parent terms: is a cell maturation; part of neuron development
Child terms with annotated genes: neuron remodeling (7); neuronal ion channel clustering (7)
